Organism: Homo sapiens
Source: miEAA, miRTarBase mature

microRNAs (39):
- hsa-miR-106b-5p
- hsa-miR-124-3p
- hsa-miR-129-5p
- hsa-miR-1292-3p
- hsa-miR-1304-3p
- hsa-miR-130b-5p
- hsa-miR-17-5p
- hsa-miR-192-5p
- hsa-miR-19a-3p
- hsa-miR-19b-3p
- hsa-miR-20a-5p
- hsa-miR-20b-5p
- hsa-miR-215-5p
- hsa-miR-2276-3p
- hsa-miR-2682-3p
- hsa-miR-3672
- hsa-miR-3940-5p
- hsa-miR-4284
- hsa-miR-4294
- hsa-miR-4438
- hsa-miR-4485-5p
- hsa-miR-4507
- hsa-miR-4639-3p
- hsa-miR-519d-3p
- hsa-miR-5691
- hsa-miR-635
- hsa-miR-6504-3p
- hsa-miR-6726-3p
- hsa-miR-6741-3p
- hsa-miR-6774-5p
- hsa-miR-6781-3p
- hsa-miR-6794-3p
- hsa-miR-6805-3p
- hsa-miR-6839-3p
- hsa-miR-6864-3p
- hsa-miR-6890-3p
- hsa-miR-7151-3p
- hsa-miR-8055
- hsa-miR-93-5p

microRNA set: FAM83D
